# age related macular degeneration 15

Organism: Xenopus laevis
Source: Alliance of Genome Resources disease annotations
Evidence codes: IEA electronic annotation

An age related macular degeneration conferred by variation in the C9 gene on chromosome 5p13.

Associated genes (1):
- c9.L (complement C9 L homeolog): implicated via orthology, IEA based on C9 (Hsa)

Identifier: DOID:0110027
Synonyms: ARMD15
Parent terms: is a age related macular degeneration
